Thoracic thymus_CT1_early thymic progenitor
Homo sapiens, Harmonizome dataset HuBMAP ASCT+B Annotations

Link: http://purl.obolibrary.org/obo/CL_0002425
Set type: cell type
Association: gene-cell type associations from curated genetic association studies
Measurement: association by various assays and literature curation

Genes (10):
BCL11B, CD19, CD34, CD44, CD7, CD79B, GATA3, IRF8, MPO, SPI1
